Organism: Homo sapiens
Source: ChEA3, Enrichr query co-occurrence library
Content: the 300 genes that most often appear with the factor in gene lists submitted for enrichment analysis

Co-occurring genes (296):
FOXD4, FOS, EGR1, FOXD4L3, COLEC11, HOOK2, LHFPL3, CXCL10, CHD6, ROBO3, MNX1, FOXD4L4, FOXD4L6, ALDH1A3, MECOM, CACNA1A, AURKB, EFNA2, SERPINB8, POU3F2, CYP21A2, GDF15, KLF4, PXDN, MAFB,
EMX1, DPYSL2, ATF3, FOSB, LONP1, MSX1, LGALS12, NCOA3, MSX2, NEURL1, IRX3, KIF26B, CAMK2N1, EN2, PCDHB16, C1QTNF1, CREB5, KLF15, LZTS1, SOCS2, KLF6, DNAH1, DDX11, TP73, CCN2,
PAX3, JAG1, FOXE1, PGF, FOXF2, SOX4, PTP4A3, GPRIN1, TBX15, EGR2, FOXG1, ZIC2, SLC6A2, DDIT4, OSER1, ID2, ULBP1, DLX4, KCNMA1, GRIN3A, VGF, CACNA1C, POU4F2, SALL1, SGK1,
GATD3, GFI1, WT1, ZFHX3, MTSS1, MYC, SATB1, ADRB2, ERRFI1, BHLHE40, FGFR1, NRG1, MMP25, FZD2, BTG2, SP9, CD36, ITGA11, KLHL29, PITX1, FEZF2, WNT10B, CEBPD, SMIM29, ITM2C,
PLPPR3, DHX15, CXCR4, LONRF2, ALX4, MRTFA, MOCOS, FOXC1, CYP1B1, IQCN, DDR2, AFF3, RGS2, JUN, CUX2, CNTNAP2, NOG, CEMIP, AHNAK, IQGAP2, BATF3, KCNMB3, PCDH10, TENT5C, PRDM16,
FOXD2, DLEC1, ACTA1, IRF2BP2, NTM, NAMPT, PAEP, TFAP2A, HES4, NRXN2, EPHA4, LOXL2, PAX7, PDGFRA, IRX5, SKOR1, KCNH4, ARID5B, TNFAIP3, FOXQ1, CXCL8, PPFIA4, CDH19, DLX1, MDK,
TXNIP, LPAR1, HOOK1, ARHGAP24, ZFP36, RHOU, TBX4, TLX3, MYCN, SIM2, GADD45B, PAX5, MAD2L1, ADM, IFITM1, NR3C2, SLC7A5, ZBTB16, TRPM2, GRIN2C, EDN1, CPLX2, POU4F1, NFKBIZ, IFIT2,
POU3F3, HLX, NR5A1, THBS1, TOX, GDF6, PDE2A, CYP1A1, FADS1, GATA4, SOAT2, TBX1, FOXF1, NAV1, MELTF, FOXD3, PCDHGA5, SMAD6, TBX2, DPF3, TWIST1, FOXA1, DUSP12, NR4A2, DMRTA2,
TAL1, CPAMD8, ATOH8, GATA2, FCGBP, NR2F2, MEX3B, ANK1, KLF2, STC2, LHX1, IGF2BP1, NPAS3, PAX9, KCTD12, TRIB1, ONECUT2, HSPA6, RIN2, GAD1, PAX6, ID1, ZFHX4, NHLH2, FRAS1,
UCN, FZD9, AMH, CCL2, VEGFA, PRUNE2, ZNF385B, NKD2, SATB2, CHEK2, CEBPA, ADGRG1, NFIX, ISL2, NRXN3, ABAT, H2BC5, LRIG1, ITIH5, VSIG2, NOL6, NR4A3, TNC, PLCH2, ACHE,
SLC2A3, DLX6, LBX2, POLR1G, BIRC3, TSC22D3, NFKBIA, H1-2, KRT86, SOX8, IFIT3, NOTUM, CBX4, PLXDC2, OVGP1, CASZ1, EPHA10, DHRS3, CADPS2, RGMA, PKN1, HAND2, COL7A1, CDH23, BTG1,
NPTX1, RPH3AL, F12, OTX2, ZIC5, CRIM1, SPDYA, SCD5, LSMEM1, AHNAK2, LHX9, ASS1, KIF5C, LHX6, IL1B, BCHE, TNFRSF9, FZD1, SHH, EBF3, MUC6

Transcription factor: FOXD4L1 (forkhead box D4 like 1)
